# integrin alphav-beta5 complex

Organism: Gallus gallus
Source: Gene Ontology annotations
Aspect: cellular component
Evidence codes: IEA electronic annotation

An integrin complex that comprises one alphav subunit and one beta5 subunit.

Genes annotated directly (2):
- ITGAV (integrin subunit alpha V): part of, IEA
- ITGB5 (integrin subunit beta 5): part of, IEA

Identifier: GO:0034684
Synonyms: alphav-beta5 integrin complex
Parent terms: is a integrin complex
